Organism: Homo sapiens
Source: Enrichr library PFOCR Pathways 2023
Set type: genes read from a pathway figure of a published paper
Resource: https://pfocr.wikipathways.org/

Genes (17):
IFI213, IFI203, IFI205, IFI206, AIM2, TBK1, IFI207, CGAS, MAVS, IFI204, IFI16, MNDAL, IFI214, IFI211, IFI203-PS, IFI208, IFI209

Gene list: PMC7878388 F1
Study: PMC7878388
